# Type I diabetes mellitus

Organism: Rattus norvegicus
Source: miEAA, KEGG mature

microRNAs (6):
rno-let-7i-5p, rno-miR-1-3p, rno-miR-203a-3p, rno-miR-21-5p, rno-miR-23a-3p, rno-miR-500-3p
